Gene list: PMC7725734-mmc1.xlsx-up-regulated lg2FC 1 Padj 0 001-Unnamed 24
Species: Homo sapiens
Database: Enrichr library Rummagene signatures
Study: PMC7725734
Set type: gene sets mined from supplementary tables of open-access papers
Resource: https://rummagene.com/

Labelled up (1952):
MNDA, LIPG, HRK, FMC1-LUC7L2, LENG8, OTUD1, SLC38A2, MKNK2, RPS2, PHF13, EPGN, AMY1A, RASL11A, GIPC3, MSX1, CCDC157, FSCN3, FOXO6, PAK3, TPRG1L, GRHL1, FBXL15, IGBP1C, MIER1, PGM2L1,
FRY, CFB, RCOR3, MTHFD2L, SNX16, FOXD4L3, FAM174A, SERP1, FAM241A, NKX2-5, WHRN, LGALS9, RAB42, RPS29, EPC1, EIF2AK3, TNFSF4, CSMD2, SOX8, APOL1, TRIM50, NTN1, MAFG, ZNF821, KBTBD8,
SNIP1, BRD2, PDP2, RNF217, PJVK, ZNF317, ZFP36L1, FKBP14, KLHDC7B, FCHSD1, YPEL3, GPR35, QPCT, CD96, H3-5, LILRB5, TBXA2R, SYT5, SMIM31, LGALS3BP, KLHL28, TRIM67, NEU1, ZBTB6, ZCCHC3,
DLX1, ZNF420, MTURN, P2RX7, FERMT3, ZBTB8B, AMY2B, PRPF39, NME1-NME2, PRCD, SPEF1, ADORA2A, GUCA1B, ELOB, PRDM1, HSPA13, ZNF8, UBALD2, THAP2, PLD6, TLCD2, GIPR, RUNX1, GPCPD1, PPTC7,
CFAP251, CDH23, HBP1, IGFBP1, SPHK1, NREP, H4C14, ARC, IZUMO2, BAHD1, AKAP5, SLC71A1, LIN28B, LAT2, TAGLN3, EDN1, TGM1, CNR2, KMT2B, DERL2, RPL13A, TLR7, SERTAD1, ANG, NHLH1,
PELI1, TMEM150A, ZNF580, BEX1, RASA2, HSD17B1, KIAA1191, PPAN-P2RY11, SPON2, DCAF4L2, GABRG3, RENBP, RAMAC, RHOB, MEGF11, BATF2, FRRS1L, PER1, TBCC, LHX9, EPHA6, MEX3C, CCDC92B, SIGLEC11, UBE2L6,
CCSER1, MCL1, NMB, OPTN, EFNA1, PHLDA2, LILRA2, SDHAF1, SLC39A2, ZNF665, GDI1, S100A5, MPZL3, YPEL4, SLC25A38, IRGQ, IER3, BPGM, PTCHD4, TRANK1, VSIG1, CCNT1, PPP1R18, HYPK, SLC27A3,
CASS4, PSG7, ZC3H11B, MMD, GADD45A, TLNRD1, TMED7, TIFA, CLEC11A, H2AJ, ZCCHC2, RAB40A, EREG, NMNAT1, RPS18, RIGI, RASD1, TBX3, GFPT1, RGL2, TMEM213, RPS16, NLGN1, SELENOK, TNFRSF4,
NECTIN4, NEFL, ZNF136, PRMT9, KLF9, TUSC1, SPTY2D1, GNRH1, POLR2K, F3, MAGEH1, IRX2, KCTD2, CSGALNACT2, GPR3, PSG3, HOXB8, KCNN3, RBBP6, HINFP, SPACA6, SPIB, FGF13, IGFL2, BCL2L11,
RBM33, ZNF354B, TPT1, NR4A1, ZNF791, N4BP2L1, LGALSL, LGALS9C, GRPEL2, TYMP, ACHE, TAF5L, FAM43A, DNAJC25, FOXC1, RIC3, PIK3IP1, BNIPL, CDKL4, KCTD6, SEC31B, EFCAB8, ZNF728, RPL11, SBDS,
RPL7, SAMD9L, GPR146, IFITM10, IFITM1, SLC6A11, ERO1B, WDR83OS, ZKSCAN3, IFNB1, RYBP, ADPRM, MREG, METRNL, ZBTB10, SIX4, SERPINB8, CASP4, SENP8, RNASE4, TNFRSF10C, PRRG4, AZI2, TIMP3, ZRSR2P1,
ARL10, CDCP1, EXPH5, SGK1, SAP25, SCIN, RPL35A, SAV1, GFER, IGFL4, HMGCR, SLC4A8, SOX15, WASHC2A, RPS5, RPP21, PPM1D, PIM1, CPNE9, MNX1, AMMECR1L, GABARAPL1, DHRS1, MICB, FN3K,
CMPK2, COLEC11, SULT1B1, PPP1R10, LILRA4, DIPK2B, THAP3, STAT2, H4C4, PFKFB2, ATP6V1G2, ULBP3, PHYHD1, MANSC1, SLC23A3, FBXW7, RSBN1, ZFP30, ZNF419, SMNDC1, UBAP1L, RNF122, GRIN2C, RPL24, PLEKHA4,
TRIM21, SOX9, KDM5B, DUSP7, TPH1, A4GALT, SCIMP, PSMB8, SLC16A14, HTR3B, TLR9, CACNB1, MAPK13, RNF38, RPS4X, ZNF628, SBSN, GSG1, ATCAY, CTH, B2M, ZNF384, PIERCE2, MST1L, GYS2,
LHX6, SULT2A1, H2AC19, RLF, CCNG2, CACNB2, DRAXIN, HS3ST1, TNFRSF10B, FSD2, LMBR1L, FBRS, NOAZFP, CCL24, NR1D1, TEPSIN, RRAGC, ERBB3, UTP25, MYO1G, PSTPIP2, PURA, TAB3, DDT, SLC17A7,
RHD, HFE, GTPBP1, LRRC37A3, TRIM23, ZNF333, RIOK3, FAP, DYNLT3, SARAF, EEIG2, RASGEF1B, PTAFR, TBKBP1, CHRNB1, MS4A10, CNOT8, DHCR7, DAAM1, CCN1, DLL4, MICA, MYCT1, KCND1, CRTAM,
SYF2, ARHGAP30, ARMCX1, SPNS2, GSTO2, HOXA1, ZBTB22, HOXC8, USPL1, BTG1, ZFYVE1, RND1, MAP3K7CL, PRKN, HBA1, TMTC1, CCNO, BRI3, TNNI1, PDE4B, ZDHHC7, PTPN22, GABPB2, C1R, DUSP1,
CRY2, NABP1, MIER3, CCDC81, CYP27B1, ARG2, MAP1LC3B, SLC2A3, RAB44, LIME1, GCH1, TMEM25, FEZ1, LRRC37B, CLP1, ABCB11, OIT3, HIC1, ZNF383, SEMA7A, IL1A, SLC26A4, HAPLN3, RASGRP2, FUT1,
NLRP12, KLF3, ZNF25, GBP2, ALDH8A1, ALDOC, CCDC30, SERTAD3, ATP5F1E, CHRD, MINDY2, RGCC, LILRA6, ELF3, OTUD3, DYNLT2, TRAF3IP2, OSR2, IFI27L1, GATA2, CORIN, FST, NXNL2, EGR1, FOSB,
FHDC1, ABCD2, CFAP141, CDKL3, AICDA, MAFA, MAP1LC3B2, ING3, IFIT1B, AGER, PRPH, FOXD4, TMEM158, BORCS6, SDC4, SCUBE1, RPL23A, TSC22D1, NEURL3, RPL23, LONRF1, RAB40B, NCAM2, POLE3, VGF,
SLC25A53, RPL37A, SPSB3, IL17RD, GGT6, FMC1, ZFP82, EIF1, SLC14A2, VMP1, HDAC5, KLRD1, HBA2, RSRC2, FLCN, ARL5B, CTDNEP1, FGF17, MKRN4P, PYHIN1, LAIR2, SYT13, PML, FBLIM1, BTN2A3P,
SLC44A4, TRIB1, RNF222, MATCAP2, OPRD1, KLHL15, MXD1, HOXA7, SHLD3, NUP42, CCDC28B, LRP2BP, BTF3, IFITM2, STAC2, MEX3B, OGDH, SMIM3, SLC25A36, OAS1, RABGEF1, SGSM1, CCR4, ADM2, TPMT,
TAS2R4, UBOX5, LAGE3, TF, CUX2, HOXB2, NACA, SNORC, DIRAS1, MARCHF9, GDPD1, STING1, DCAF4, AMIGO3, CEP85L, GPNMB, DTX3, SERTAD2, TCIM, IFIT1, UQCC4, SELPLG, SLC6A4, AUTS2, RAB33B,
NYAP2, WIPI2, TOMM7, DDTL, HOXB3, NEGR1, UGCG, RASGRF1, POU5F1B, ZBTB8A, ELAPOR1, OSBPL7, CYB5D2, NPC1L1, TNFSF13, GLUL, RANBP2, PER3, TEF, PPP1R15A, LIN28A, TMEM236, FOXD4L1, MKRN1, ELL,
LRRC37A, SNURF, RNF7, DDN, RINL, IL12A, ARID5B, BCL7B, RPL12, MYCL, JUN, BMF, NR2F2, NLRC3, HERPUD1, TGFBR1, CPVL, PEA15, ZNF483, LARP6, HOXB5, YPEL2, SYPL2, NPHS1, UPP1,
RNF125, TNF, ZBTB49, BHLHA15, CHD2, ZNF595, RXRB, TNFSF9, PARD6G, SNAI1, RPL36A, TTYH2, FOXD4L4, STX3, SMOX, NR2F1, FNIP2, SH2B3, MEF2D, DUSP4, FOXD4L6, CDK2AP2, HOXA5, GDF15, ZNF184,
ART3, SOCS1, TRIM72, SLC8A2, LRRC57, BHMT2, HHIP, TSPYL2, GPR37, USF1, ASPA, FOXD4L5, IL20RB, TMEM154, FOSL2, HYAL1, BBS5, MX2, HEY1, DLL1, PLAUR, CLDN12, MACC1, SMOC1, CEBPB,
MAP2K7, PRELID3B, SELENOM, ARX, ATP6V0C, JUND, COL11A2, HPSE, RGS16, DNAAF1, IKZF3, CCL20, ING1, TMEM212, SYVN1, GDF9, GPR82, B3GALT4, TMEM183BP, FRS2, MRGBP, CCNB1IP1, ATP6V1G1, FYTTD1, ISG20,
FOXN2, GRIK5, RPS8, ZFP37, FRAT1, RPL18A, HID1, GOLGA7, TCEAL9, FEM1A, CTRC, MDK, IDO1, RPS27, MEFV, RABGGTB, CPT1C, RPL27, AVIL, GARIN1A, SNX30, DGKB, DCAF4L1, STAT5A, FGF1,
DLX4, ZC3H12D, BNIP1, NOL4L, VAMP5, GNB3, PSG1, IL12RB1, HSPB1, CHD5, KLHDC8B, NAB2, FZD4, LHX2, HSF2, NCF1, TMEM106A, LGALS4, FNDC3A, YPEL5, ICAM5, PUS3, RPL39, MAP3K1, MXI1,
LRRN4CL, HIPK3, TOB1, DLG3, BMI1, SLFN14, FOXO3, ZSCAN12, CD55, POU2AF1, CFP, IRF1, RNF112, ACTA1, KANSL1, COMMD3-BMI1, CXCL5, MSMO1, MT1X, PTPRH, GFOD1, KCNE4, FAU, APBB3, PNRC1,
ARMC5, TUFT1, ALLC, AMH, SIRT7, ZC3H10, HBEGF, ATP2A1, LAX1, ISL2, DUSP15, ICA1L, TNFSF10, LAG3, ATG13, DNASE2, ELOA, HDAC9, PARP9, POU3F1, KBTBD12, ARL8A, SHFL, PCGF1, RASSF3,
DAB1, TAF1D, HOXC9, GNG2, CASP1, WEE1, RUNDC1, LONRF3, ZNF773, ACTC1, ZFP28, PCDHB9, CWC25, MED18, WDR97, BCL2L10, SLC36A2, ZC3H11A, TMEM265, FGF11, NKAIN3, CEBPA, HSD17B13, PPAN, CIITA,
TCP11L2, WDR47, SOX7, SPRED3, KLF11, NUDT17, RPL38, GZMM, STOM, PLPP4, ZNF22, TM4SF1, SCARF1, CRELD1, AMY1C, EPOP, GALNT15, INAFM2, LMOD3, THY1, WDR31, GMEB1, AASS, PRKCG, FURIN,
WNK4, LRRC74B, PLXDC2, LRRC7, GNA13, HELZ2, RPL22L1, RPL22, XAF1, BCL7A, ARL4D, KIF5A, SMPDL3A, PLA2G4C, FAM53C, SIGLEC14, EPS8, GREP1, LYPD1, UBN2, FRAT2, SPRY4, MEX3A, KDM7A, PABIR3,
ACVR2A, WASHC2C, BTG2, LRG1, HSPA5, NMRK1, CTDSP2, PCGF2, PNPLA8, APOL6, RPL15, INSIG1, SETD1B, HCLS1, PARP14, SIRT6, LY6G5B, ETV3, PECAM1, MOAP1, SPATS1, PBX2, MST1, A1BG, TRIM38,
GID8, ATP5F1EP2, ARRDC3, H2BC13, LCP1, ASGR1, SATB2, POU4F3, ZNF579, UQCRB, TSC1, LAMP3, RSRP1, PDE4C, ANKRD46, SHOX2, SLF2, CD200R1L, FILIP1, SLC9A3, DUSP2, ADM, ZNF397, PDP1, SLC17A5,
H4C5, NCBP2AS2, CCN2, ARHGEF2, TENT5A, CARMIL2, FUT2, HOXA4, ARID4A, CFAP53, ITGA2B, CD200R1, DTX3L, RPL28, HAL, PLEKHF2, OSER1, ZNF718, CRTC2, VANGL2, SSC5D, FAM76B, RAMACL, ZNF117, IFI44L,
FBXL12, XKR4, GTF3C4, ZSWIM8, FBXL22, IGIP, KLHL24, H1-0, IFITM3, SLC2A5, DBNDD2, KIAA1328, TRAF4, RNF44, DDIT4, POC1B-GALNT4, DNAJB2, FBXL20, GABARAP, RHBDL1, DENND2C, SUCO, RALA, UNC119, MAPKAPK2,
ATF3, H4C11, MAPK8IP2, CTSS, ZNF329, ZNF708, CDKN1B, AIPL1, KLC4, VEGFA, RCHY1, WDR37, PNMA1, MNT, PPFIA3, ZNF280B, FOXD3, ITPKB, CBFA2T2, CRX, ODC1, KCNAB3, RPL34, PYGM, DOK3,
RPIA, TTC39B, CCDC142, PCDHA10, CDK5R1, HHIPL1, DNAJB9, S1PR2, ST8SIA1, SLC30A4, SLC6A8, ACVR2B, NEK7, TMED10, SULT1C3, IFNL1, RNF152, H2AC25, TNFRSF10D, CDC37L1, RAB21, ANXA2R, TLR3, ACAP1, CGAS,
ZNF160, CEBPD, GARIN4, APOL2, CXCL3, USP21, TMEM9B, ZNF836, FOS, IGF2, PDRG1, FAXDC2, EID2B, FLT3LG, PNLDC1, RSPH4A, KCNJ5, CLDN11, AQP3, CDKN2AIP, RGMA, VGLL4, PCDH11X, IL17RE, ZNF716,
LYPD3, RGMB, HYCC2, NATD1, MTF1, ICAM1, APCDD1, ATG12, NCF1B, RPS3A, RPL18, ATG14, IFIT2, RPL32, BAIAP3, TAP1, CCDC192, DSEL, MIDN, C2CD2L, CELF6, ADAM20, CBLB, RANGRF, TNFSF15,
RBM24, FUT2BP, SLC30A2, TMEM183A, MMP25, ARID3C, H3C14, PLEKHO2, UTS2R, PLIN2, RPL31, SPN, NFKBIE, H1-10, PCDHA9, COX6B2, BEX4, ENTPD1, IQCC, RDH10, KCNMB1, ZMYND10, SMIM13, H4C9, MSL1,
ZNF263, KHDC4, PRX, SPP1, GPR162, ETS2, PSG8, IL10, GOLGA7B, CRY1, ISCU, RPL37, TMEM151B, IFFO1, UBL4A, ESR1, RBM18, SYN3, TNFSF13B, CPEB3, S100A14, HOXC6, ATAT1, NPFFR1, OVGP1,
ANKLE1, CD83, NRARP, CEACAM1, ZNF558, TSC22D3, CCDC57, CCL2, ZNF670, ZFP36L2, RNF139, ZFP36, HES1, YIPF3, AFF3, FOXO1, ATP1B2, MOG, FAM193B, PHF12, AOC2, H3C13, FAM217B, MUC13, NRBF2,
CCDC71L, GJC2, ZBTB43, ANTXR2, TICAM1, TRAF6, PCDHB1, ACBD7, MYLIP, STC1, RPS19, IFT20, SEMA4A, ZC3H12A, MSI1, ATOSA, CHST6, TCEAL1, ACBD3, RPS20, SIAH2, DCUN1D3, TINCR, ZNF606, EPSTI1,
NDUFA1, GBP1, CASZ1, GPATCH3, SLC12A6, MFSD2A, GNG8, KCNA7, PRRT2, CFAP92, IER2, RIMKLB, HAAO, SP100, HOXD1, SMAD9, TBX2, CEACAM7, CSF2RA, STARD4, MIA, ABHD17C, NUPR1, HOXA9, PMP22,
HOXC10, PHF1, UBAP1, ALDH6A1, TM2D3, RASL10B, H2BC5, MT2A, DNAJC27, NPR2, DNAJC25-GNG10, DDX60, RPL19, TMEM167B, CLK1, LGI1, NBEAL1, RRAGD, CAMK4, CXXC1, NLRP10, FOXD1, KIAA1614, FNDC4, CDH7,
AOC3, IFI44, ZNF382, SYT7, GABRR2, SAT1, SCRG1, RSAD2, LILRB1, RASSF9, KCNAB1, CHAC1, DHDH, EIF1B, GABARAPL3, PPARA, NYNRIN, ZNF726, JMJD6, SP140, SULT1C4, RPL9, MN1, TUBA1A, KLF4,
SLC15A3, TCF23, NFIL3, PPP1R3B, CEACAM6, TPT1P8, ZNF561, SYBU, PSPN, ZNF597, SVOP, DQX1, NCF1C, AMY2A, SPRING1, CADM2, SLC16A7, LRRC34, MAFF, PLAU, SIM2, GREB1, FAXC, MBIP, ZBTB34,
RMND5A, TRIM46, TET3, CNBD2, PLK2, LAPTM4A, DEPP1, POU5F1, CPEB2, LYZ, VWA7, DENND2A, GEM, MAPK6, PARD6B, CFAP97D1, TERF2IP, IFI27L2, GSDMA, KRTCAP3, ZBTB18, ADAMTS4, LDAF1, RFTN2, MARVELD3,
LGALS9B, EAF1, CDKN1C, AGO3, RAPSN, CBARP, MAFK, ZNF24, ZNF551, EN2, CAMLG, H3C2, IRF7, AKAP17A, PAG1, ZNF267, ZNF124, HIGD2B, PIWIL2, BEX2, RAB40AL, IFNL3, DYRK1B, HOXC13, USP18,
RASSF1, PSG9, ENO3, LZTS3, JAM2, TIMP1, AFTPH, RAB4A, TMEM140, SOCS2, ZBTB35, ECM1, IMP3, SRSF8, LCTL, RSKR, SIGLEC10, NALF2, ULBP2, PRTG, FBLN7, DHH, FRMD6, TXNIP, ZNF841,
FGFR1OP2, POLR1C, UBXN7, CHMP1B, DBP, CD274, NDRG1, REC8, LRRC66, CD180, RELB, ULBP1, NR4A2, MAP3K13, NME2P1, CBX8, EXD1, GPN2, TIGD3, ZMYM5, MYLK3, ZNF703, GPR157, LILRB2, H3-3A,
MSX2, MORN3, CCR6, ELMOD1, YAF2, UNC13A, TAMALIN, SOCS3, ITGB1BP2, COL1A2, PPIF, PLEKHB2, ATP6V0B, TMEM47, NUAK1, ITIH5, KLF6, RPS12, RPL36, H1-2, DMRTA1, SLC37A2, SMURF1, TJP2, ZNF436,
SESN2, CREB3L1, CXCR4, MAK, IRS2, HEXIM1, PDK4, ZNF880, SP140L, NPC2, ELL2, ZKSCAN4, MPP7, TNFSF12, HK2, VHL, SLC2A14, TNFRSF9, BCL6, TNFAIP3, DUSP6, IFIH1, PPP1R27, ABL2, RAB2B,
HMGN5, NXPH4, VSTM4, ZNF490, FGF18, NANOS1, OASL, SYNE3, BST2, PLK3, VAMP2, RPLP2, SLC25A33, NXF1, NFKBIL1, SLC26A11, SLC30A1, RPS14, SHISA9, PMAIP1, SOD2, UBE2B, RNF103, ELOVL3, DUSP10,
ARID3B, TRIM36, KLF5, CCNJ, PARP12, RAB27A, POU2F2, PRSS27, CNNM2, UBL5, MAS1, PTGER4, WIPI1, UBE2Q1, RPS13, ITGA7, GPRC5C, B4GALT3, ZNF250, NRIP3, MAP3K8, SNRPN, BTN2A2, ATMIN, DPH3,
FGF8, PTP4A1, H4C16, MS4A4A, H2AC21, DNAJC24, ADRA1A, ANKRD1, POU6F1, ZNF266, ZNF654, BAIAP2L2, DAPP1, CP, SYNJ1, IFI27, CAMK2N1, OR1F1, ARMCX3, KCNJ15, KDM6B, EMILIN1, LRRC37A2, DMC1, SPACDR,
RPL30, SOWAHC, C1QL1, RPS28, SYNGAP1, SUPT5H, EPHB3, BAK1, CDC42EP2, DEDD2, DNAJC12, HES2, MAF, INO80D, SSTR2, FEM1B, RNF227, GATA3, H4C6, RC3H1, EIF4A2, HES6, IRAK2, TCAP, DPH3P1,
BCL10, H4C3, USP41P, ELF2, RPL29, MGAT4A, SP110, MAFB, ZNF454, WBP2, TP53INP1, BBLN, CXCL1, DLX2, RPS15A, RNF11, DGKE, POPDC2, TIE1, ZNF574, ZRSR2, PIK3AP1, SLC44A2, GRM2, KCNK6,
TBX19, TNFRSF10A, CHST5, PRR18, ZNF426, L1TD1, IRF9, GAL3ST4, ZNF768, IFIT3, HAP1, MDM2, ITGA5, PPM1K, IFNL2, PGPEP1, WHAMM, SAT2, TP53INP2, SDE2, SYNDIG1L, MRPL34, TRIB3, SPRY2, HHEX,
ISG15, RHEBL1, JMY, COLEC12, NME2, SEMA4C, CNNM4, NKX3-1, XBP1, ARMCX6, CLEC2D, BRSK1, CCDC32, SLC11A1, MKRN2OS, RAPGEFL1, SLC35F1, TMED7-TICAM2, RPL5, HES7, MC1R, ZNF513, DHRS13, OR1F2P, CDADC1,
AURKC, COG3, JUNB, FBXL16, ADCY10, MGARP, HIGD2A, LPAR6, COL2A1, RPS11, HOXB7, SLC6A15, PEX12, PRKG2, ATOSB, TSGA13, HOXC11, RHCE, MX1, PRDM4, NR4A3, H4C12, VCPKMT, ZXDA, YPEL1,
RPL37AP8, PIGY, RAB30, PXDC1, B3GNT5, NFATC4, RPS6, PRLHR, CPLX4, RAB22A, PROSER2, KMT5C, ZFP14, CA5B, H4C1, C1D, SUSD6, TNFSF12-TNFSF13, BTN2A1, OAS2, LATS2, TNFRSF1B, VAT1, H4C15, RPS10,
BIRC3, TMEM233, DISP2, RTL5, MYCLP1, HDHD3, SOX4, TESK2, CDKN2D, PGF, PCDHB10, CDKN1A, FABP3, ABCB5, ACSL6, RIT1, TPBG, HSH2D, TRIM11, NCOA7, SIGLEC16, PLEKHM3, SREK1IP1, OTUD6A, HSD17B14,
ZNF428, IER3IP1, MFAP5, CSRNP2, PIM2, ZNF503, DDR2, UBA7, ZFAND2A, PHKG1, LOX, KANSL2, PRR7, KCNK1, SLC43A2, SACK1E, CD84, NME6, FOXO4, H2AC18, CILP2, AMY1B, CREBRF, CCNL1, TMA7,
SYP, TBX21, TLCD5, SRL, PTGS2, NFAM1, EEF1B2, CXCL6, KCND3, CD34, FOXQ1, INSYN1, GPR155, DUSP8, B3GNT6, RND3, DSG3, SLC25A34, TMEM38A, ZIC2, SLC5A5, NUP210L, H4C8, RASGRP4, C5AR2,
DUSP5, FRZB, BTBD19, IAPP, KANTR, UAP1L1, IFI35, RNF113A, TSPAN12, DDIT3, AIP, SLC4A1, SAP18, N4BP3, NUBPL, LMTK1, SLC25A25, PLEKHA3, ERN1, MISP3, H4C2, AMER2, AARD, DHX58, GDPGP1,
F11, TOGARAM2, NUGGC, SPRY1, IFNLR1, IRF4, USP42, APOE, SESN1, TG, NFKBIZ, TBC1D17, CCL5, FBXO27, PELI2, GADD45B, PAX6, KLHL32, HNRNPDL, NLRC5, ANKRA2, GBP3, CCNT2, LAIR1, HECA,
SLC22A13, LILRA3, PSG6, ZNF322, MPPED2, FBLL1, KMT2E, ZNF213, ZNFX1, IER5L, RNF145, PDGFA, CXCL16, CXCL2, AKAP17BP, CACNG5, SYT11, ZNF347, ZEB2, ZNF296, REM2, SV2A, PDE6A, ANKRD10, PARP10,
MUC1, IL36R, RGS2, CASP5, KLHL21, JMJD1C, RASGRP3, GSTM3, CCDC163, CRYBB3, TMA7B, TRIM58, PCDH11Y, RIPK2, MATN4, ZNF557, INHBE, TBR1, RORA, LAMTOR3, G0S2, CEL, MMP14, AKAP8L, RNF19B,
YRDC, KCNJ11, BBC3, TEX14, LILRA1, REPS2, RPS27A, USF2, AZIN2, IKZF5, DCP1A, SLC9A4, IP6K2, CSRNP1, GET4, CCN3, CLASRP, ANKRD45, LMO2, TAF7, KAT5, EFNA3, VPS37B, NEFM, MXD4,
LAT, PCLO, CD79A, TRMT112, ZNF562, KDM3A, ADAMTS1, MBD6, WDR45, SLC60A2, H3C15, FBXO32, MYH3, CDR2, LRIT3, CEACAM5, BMP7, ATRNL1, CMYA5, PRR14, SACK1F, CITED2, ZNF732, EFNB1, BTG3,
RPS17, RPL26L1, TMPRSS5, PRSS53, KLB, CSF1, ARRDC4, LSM11, BHLHE40, MIOX, GNPDA1, FHIP2A, PI4K2A, RPS21, RPS15, RPL27A, GALNT4, PIP4P1, CYP4V2, CD68, LSR, APOLD1, RRAD, RND2, SLC26A5,
EGR2, CRYAB, TRMT9B, SCN11A, WDPCP, NRN1L, CIART, GCNT4, ITGA10, RPL26, PRELP, ARHGEF25, HAPLN4, PCSK9, SEC24D, RAB8B, H4C13, LSMEM1, NFKBIA, SLC4A5, ZNF418, ZXDB, KLHL11, PIM3, HOXA10,
TTC9B, IMPG2, ZNF90, SERPING1, AP3B2, NGFR, HAMP, FKBP7, IGFL3, SLC7A14, PCF11, DCUN1D2, ZNF471, CD82, ADRB1, RPL21, VPS26C, PSG4, TSPYL4, CPEB4, SRF, CABP4, SIGLEC5, KANSL1L, IGBP1,
NEK8, MS4A4E
